CHCHD3 (Homo sapiens): relations recorded in MSigDB transcription factor motif sets

CHCHD3 has its expression controlled by MYOD1; RFX1; SP1; STAT5A; STAT6; TCF3.